# Regulation of lipolysis in adipocytes

Organism: Mus musculus
Source: miEAA, KEGG mature

microRNAs (126):
mmu-miR-129-5p mmu-miR-344f-3p mmu-miR-291a-3p mmu-miR-467g mmu-miR-669f-3p mmu-miR-155-5p mmu-miR-103-3p mmu-miR-199a-3p mmu-miR-1a-3p mmu-miR-211-5p mmu-miR-466a-3p mmu-miR-3097-3p mmu-miR-145a-5p mmu-miR-3960 mmu-miR-297b-3p mmu-miR-17-5p mmu-miR-3098-3p mmu-miR-431-5p mmu-miR-3087-3p mmu-miR-26a-5p mmu-miR-466o-3p mmu-miR-139-5p mmu-miR-339-5p mmu-miR-295-3p mmu-miR-466i-3p
mmu-miR-466f-3p mmu-let-7b-5p mmu-miR-149-5p mmu-miR-24-3p mmu-miR-539-3p mmu-miR-467f mmu-miR-204-5p mmu-miR-683 mmu-miR-1195 mmu-miR-709 mmu-miR-3089-5p mmu-miR-133a-3p mmu-miR-129-2-3p mmu-miR-1952 mmu-miR-302a-3p mmu-miR-302b-3p mmu-miR-10a-5p mmu-miR-301b-3p mmu-miR-297a-5p mmu-miR-3095-5p mmu-miR-129-1-3p mmu-miR-466i-5p mmu-miR-466l-5p mmu-miR-669e-5p mmu-miR-425-5p
mmu-miR-136-5p mmu-miR-466p-3p mmu-miR-124-3p mmu-miR-804 mmu-miR-873a-5p mmu-miR-665-3p mmu-miR-5125 mmu-miR-324-3p mmu-miR-29c-3p mmu-miR-29b-3p mmu-miR-1199-5p mmu-miR-7b-5p mmu-miR-329-3p mmu-miR-34b-5p mmu-miR-181a-5p mmu-miR-342-5p mmu-miR-466l-3p mmu-miR-511-5p mmu-miR-19b-3p mmu-miR-9-5p mmu-miR-30e-5p mmu-miR-362-5p mmu-miR-466b-3p mmu-miR-214-3p mmu-miR-15a-5p
mmu-miR-126a-3p mmu-miR-207 mmu-miR-335-3p mmu-miR-1b-5p mmu-miR-188-5p mmu-miR-3473c mmu-miR-5127 mmu-miR-101a-3p mmu-miR-381-3p mmu-miR-223-3p mmu-miR-3470a mmu-miR-758-3p mmu-miR-182-5p mmu-miR-26b-5p mmu-miR-706 mmu-miR-669b-5p mmu-miR-142a-3p mmu-miR-717 mmu-miR-3082-5p mmu-miR-466c-3p mmu-miR-362-3p mmu-miR-466m-3p mmu-miR-3064-5p mmu-miR-3110-5p mmu-miR-10b-5p
mmu-miR-150-5p mmu-miR-451a mmu-miR-3085-3p mmu-miR-187-3p mmu-miR-346-5p mmu-miR-466k mmu-miR-29b-1-5p mmu-miR-5101 mmu-miR-340-5p mmu-miR-292a-5p mmu-miR-876-5p mmu-miR-466d-3p mmu-miR-128-3p mmu-miR-290a-5p mmu-miR-208a-5p mmu-miR-878-5p mmu-miR-105 mmu-miR-541-5p mmu-miR-302d-3p mmu-miR-466e-3p mmu-miR-694 mmu-miR-3105-5p mmu-miR-669g mmu-miR-294-3p mmu-miR-466d-5p
mmu-miR-96-3p
